Organism: Bos taurus
Source: Gene Ontology annotations
Aspect: biological process
Evidence codes: IEA electronic annotation

Genes annotated directly (1):
- TBX20 (T-box transcription factor 20): involved in, IEA

GO term: embryonic heart tube elongation
The developmental growth that results in the increase in length of the embryonic heart tube. The embryonic heart tube is an epithelial tube that will give rise to the mature heart.
Identifier: GO:0036306
Parent terms: is a animal gross anatomical part developmental process; part of embryonic heart tube development
